# ZNF750 (zinc finger protein 750)

Organism: Homo sapiens
Source: ChEA3 tissue library, all tissues
Content: genes co-expressed with the factor in samples of this tissue

Co-expressed genes (300):
CERS3, LYPD3, KRTDAP, WFDC5, TRIM29, PGLYRP3, LCE1C, CDSN, CALML5, DSC1, KPLCE, LCE2B, FLG2, KRT1, NCCRP1, GRHL3, ALOX12B, ASPRV1, LORICRIN, LCE2C, LY6G6C, GJB6, DSC3, IFFO2, LGALS7B,
TGM1, KPRP, LCE2D, KRT10, SBSN, FLG, IL36RN, LCE1F, DSG1, GJB2, DMKN, PKP1, PPL, SPINK5, ALOXE3, CAPNS2, FOXN1, SPRR1B, PLA2G4F, LCE1A, ABCA12, SPRR1A, PERP, SERPINB12, KLK13,
IVL, DSP, KRT6C, LY6D, SACK1C, CASP14, KLK7, LCE2A, LCE6A, KRT2, PSAPL1, SERPINB13, CTC-518B2.8, DUOXA1, TP63, CNFN, A2ML1, S100A7A, SERPINA12, LGALS7, HR, TGM3, SLURP1, SPRR2E, S100A7,
AQP3, SPRR2A, SPRR2G, SPRR2D, PLA2G4E, EVPL, KRT14, PKP3, PGLYRP4, LCE1B, JUP, SULT2B1, IL37, KRT16, DSG3, BPIFC, SCEL, RP1-20N18.10, KRT77, POF1B, KLF5, LCE1E, RHCG, CWH43, PI3,
KCNK7, TMPRSS11D, SPRR2B, DEFB4A, CRYBG2, SFN, NECTIN1, PLA2G2F, CSTA, KRT78, KRT6A, KRT6B, LCE3D, NECTIN4, LAD1, RNF39, SACK1G, LCE5A, IL36G, RAB25, DEFB4B, ALDH3B2, KRT15, EPHX3, SPRR2F,
GJB5, ADGRF4, DCD, KRT13, CST6, LAMB4, IL20RB, SACK1B, EPS8L1, GRHL1, DUOX1, KLK10, GSDMA, WFDC12, GJB3, CLCA2, GJB4, TACSTD2, CRCT1, MAB21L4, CALML3, AWAT2, CLDN1, AHNAK2, KRT79,
ANXA8L1, TNS4, PLA2G4D, BNIPL, ENDOU, PPP1R13L, SLC10A6, KRT4, MUC21, DSC2, SERPINB4, SDR16C5, AADACL2, MTRNR2L2, SPRR4, DGAT2L6, KLK12, TMPRSS11E, RDH12, GLTP, MUC15, TMPRSS13, TGM5, CRNN, RAPGEFL1,
AADACL3, SH3RF2, SDC1, KLK5, CYP4F22, IRF6, SDR9C7, KLK8, ARHGEF5, CDC42BPG, PROM2, GSDMC, C6orf132, CDHR1, PSORS1C2, EPPK1, FAM25A, TINCR, PNLIPRP3, PM20D1, ZBTB7C, CAPN14, KRT27, BICDL2, C1orf116,
SPRR3, XKRX, FAT2, DLX3, ALS2CL, GBP6, EPN3, CASZ1, TMEM79, KLK11, EHF, S100A14, TCHH, SERPINB5, TMEM86A, VSIG8, ELOVL3, LIPM, ARHGEF37, OVOL1, FHIP1A, KRT5, KRT25, LCE3E, RNASE7,
RARG, KRT71, CRYBG1, CARD18, CYSRT1, FGFR3, VSIG10L, KRT16P3, MAP3K6, CTNNBIP1, PLEKHN1, RHOV, MPP7, ARHGEF34P, COL17A1, ESRP2, CLTB, KRT80, SACK1H, PRSS22, SLC39A2, MRGPRX1, RIPK4, ITPKC, KLF4,
GRHL2, HAL, ANXA8, GPR87, CD207, NDRG1, SPTBN2, GPR15LG, HRNR, RP3-395C13.1, XG, NAB1, ANKRD35, IGHV2-70, PLCH2, TACC2, LYPD2, FABP5P7, ESRP1, TFCP2L1, SERPINB3, CSTB, PRR9, SPNS2, NIPAL1,
NHSL3, SCNN1B, SERPINB7, SPINT1, KRT85, NOTCH3, CAMSAP3, TMPRSS11B, ATP12A, ALOX15B, MPZL2, PLSCR4, KRTAP9-3, KRTAP1-1, KRT35, LYPD5, ATP6V1C2, SP6, KRTAP4-7, EPHB3, KRT33B, N4BP2L1, MICALL1, FGFBP1, KRT17
